GO term: morphogenesis of an epithelial sheet
Species: Rattus norvegicus
Database: Gene Ontology annotations
Description: The process in which the anatomical structures of an epithelial sheet are generated and organized. An epithelial sheet is a flat surface consisting of closely packed epithelial cells.
Identifier: GO:0002011
Parent terms: is a morphogenesis of an epithelium
Child terms with annotated genes: pericardium morphogenesis (9); neural plate elongation (5); closure of optic fissure (2); epiboly (29)
Aspect: biological process
Evidence codes: IBA biological aspect of ancestor; IEA electronic annotation; ISO sequence orthology

Genes annotated directly (3):
- Pals1 (protein associated with LIN7 1, MAGUK p55 family member): involved in, IBA; IEA; ISO
- Lin7c (lin-7 cell polarity scaffold C): involved in, IEA; ISO
- Arhgap12 (Rho GTPase activating protein 12): involved in, ISO

Genes annotated directly: acts upstream of or within, ISO (9):
- Chuk (component of inhibitor of nuclear factor kappa B kinase complex)
- Dag1 (dystroglycan 1)
- Hoxb2 (homeobox B2)
- Hoxb4 (homeo box B4)
- Jag1 (jagged canonical Notch ligand 1)
- Lama1 (laminin subunit alpha 1)
- Map3k1 (mitogen-activated protein kinase kinase kinase 1)
- Notch2 (notch receptor 2)
- Srf (serum response factor)

Further genes annotated to more specific terms (45):
Megf8, Plet1, Dvl1, Cd151, Lrp6, Wnt7a, Scnn1g, Tmeff2, Flrt3, Zfp84, Tbx20, Msx2, Carmil2, Arhgap35, Acvrl1, Bmp7, Itga5, Ajuba, Dll4, Ceacam1, Wnt5a, Bmp5, Zfp568, Pdcd10, Scnn1b,
Flna, Hbegf, Mrtfa, Vangl2, Dvl2, Lrg1, Notch1, Arhgap24, Cd44, Mmp12, Sos1, Ddr1, Pard3, Adam17, Phactr4, Pdpn, Rhoa, Col5a1, Sox11, Tor1a
